Organism: Homo sapiens
Source: DSigDB
Evidence: text mining of abstracts

Genes named with it (9):
- CYGB (cytoglobin): PMID 21651615, 22496391, 23207062, 22287853, 20590741, 21488586
- DPP4 (dipeptidyl peptidase 4): PMID 24457090, 22113015, 24320733, 23501107, 23966808, 20393638
- GCG (glucagon): PMID 24148209, 23603201, 23603201, 23815104, 23815104, 24918792
- GIP (gastric inhibitory polypeptide): PMID 24918792, 21554520, 22093196, 22555471, 20708812, 21437082
- GLP1R (glucagon like peptide 1 receptor): PMID 22197148, 24842063, 22405266, 21665041, 20887302, 24373234
- HBB (hemoglobin subunit beta): PMID 24163113, 23966808, 24565221, 20393638, 20804445, 20107298
- HLP (hyperkeratosis lenticularis perstans): PMID 23137182, 21651615, 22496391, 24746233, 22287853, 22025849
- INS (insulin): PMID 21332627, 21977965, 21086586, 20460554, 21266202, 20644202
- REEP5 (receptor accessory protein 5): PMID 20402634, 22475049, 19780719, 24279445, 21431099, 23110260

Compound: S1540_Selleck
